# TFEB human tf ARCHS4 coexpression

Organism: Homo sapiens
Source: Enrichr library ARCHS4 TFs Coexp
Set type: genes whose expression correlates most with the named gene across public RNA-seq samples
Resource: http://amp.pharm.mssm.edu/archs4

Genes (299):
SMAP2, C19orf38, AQP9, SUN2, PPP1R18, FRAT1, MNDA, RHOG, XXBAC-BPG246D15.9, PIK3R5, JAML, SH3BP2, CD37, MAN2B1, EHBP1L1, OGFR, CCDC88B, SIRPB2, ZBTB7B, PARP10, SEMA4A, ATP2A3, SIGLEC9, DENND4B, ELL,
PRKD2, P2RY13, FPR2, NCF2, SIGLEC5, ABTB1, ZNF710, UNC13D, TYMP, LGALS9, PTK2B, ITGB2, SLC12A9, PTPN6, GLT1D1, LFNG, TRAPPC14, ARHGAP27, CORO1A, SIGLEC10, CDC42SE1, PRKCD, MYD88, ANXA11, DEF6,
ITGAX, WDTC1, ABCA7, MOB3A, DOK3, BLK, SNAI3, LST1, INPP5D, ADGRE5, CD19, HLA-C, RCSD1, RARA, FAM157A, FGD2, FPR1, NCKAP1L, LRP10, ADGRE3, IFITM2, PILRA, COTL1, ADCY7, SASH3,
CD79A, CCR3, FCGR2B, VSIR, EFHD2, SEMA4D, FCER2, ARHGEF1, TYROBP, IL16, TCIRG1, ARHGAP4, STAT6, GPSM3, CYTH4, RGS14, FCGR3A, HLA-DMB, PRMT2IP, LILRA2, SIRPB1, SHKBP1, HLA-E, STK40, HLA-A,
CXCR2, LITAF, TNFRSF10C, BCL3, LILRB2, TXNIP, HLA-DOB, RAPGEF1, DENND3, RNASET2, ZNF865, TMC6, CARD11, ARHGAP9, HCK, CYBA, SBNO2, SIPA1, LILRB3, RGS19, LILRA6, FCMR, MX2, EVI2B, LYN,
CIITA, LCP1, MKNK2, RAC2, TYK2, TLR2, ICAM3, TLR8, SSH2, SPI1, NLRC4, BCL6, NCF1C, IGHD, RASSF2, CXCR1, CD22, GNAI2, NFKB2, CD53, RIPOR2, RASGRP2, FKBP8, FGR, SYK,
XPO6, R3HDM4, UNC93B1, LIMD2, NFAM1, ADAM8, RUNX3, RELT, ARHGAP25, CD300A, HVCN1, TGFB1, PAX5, LLNLF-173C4.2, CTDSP1, VAV1, OR52K3P, HRH2, ATG16L2, SLC15A3, PARVG, DPEP2, FAM78A, GRB2, NAGK,
NOD2, NCF1, PLCB2, ZDHHC18, PIK3CD, IRF9, GRK6, RNPEPL1, PPM1M, TNFRSF14, PLEKHO2, HCLS1, APBB1IP, KLF13, S1PR4, SAP25, RAB43, CSF3R, LRCH4, LSP1, YPEL3, VASP, MED25, TSC22D4, FBRS,
RP11-564A8.8, KIAA0040, CARMIL2, MAP3K3, DYSF, AKNA, HK3, AP5B1, CEACAM3, SH3BP1, PSD4, SLC11A1, ZYX, DOCK2, FCGR3B, CYTH1, MICAL1, PSTPIP1, WIPF1, ARHGAP45, GRK2, CYBC1, HLA-DRB1, NBEAL2, VNN2,
SECTM1, PTAFR, MAP3K11, MYO1F, STXBP2, IL4R, USF2, OSCAR, MYO1G, ARAP1, AC018755.18, RASAL3, HLA-B, CD48, IL6R, ARRB2, NADK, ARHGAP30, WDFY4, DENND1C, LILRA5, FMNL1, RASGRP4, CFP, RPS6KA1,
NCF4, FERMT3, TNFRSF1B, CLEC17A, PPP1R9B, PACS1, RASSF5, SELPLG, RNF166, C5AR1, FAM53B, MYO9B, DBNL, ALOX5, FLOT2, HDAC10, TNIP1, TNFRSF8, FFAR2, THEMIS2, TBC1D10C, FNBP1, LILRA1, CSF2RB, CORO7,
TLR6, MPEG1, CCDC69, UBALD2, RIN3, LRRC25, MMP25, SIGLEC14, PREX1, NCF1B, LILRB1, TAP1, GMIP, FGD3, CD300LB, LAPTM5, CHST15, WAS, IRF5, CTSS, ADGRG3, IL17RA, MSRB1, BTLA
